Organism: Mus musculus
Source: MSigDB 2026.2.Mm, Mammalian Phenotype Ontology

Members (11):
Nlrp6, Pdxp, Ank2, Folh1, Gpr88, Lpar5, C3, Chrnb2, Lrfn2, Ecrg4, Mapt

Gene list: MP_ENHANCED_SPATIAL_LEARNING
enhanced ability to ascertain or acquire spatial location information in order to improve navigation or other behavior using such location cues
Exact source: MP:0012306
